# L-tryptophan biosynthetic process

Organism: Nakaseomyces glabratus CBS 138
Source: Gene Ontology annotations
Aspect: biological process
Evidence codes: IEA electronic annotation; IMP mutant phenotype

The chemical reactions and pathways resulting in the formation of L-tryptophan, the chiral amino acid 2-amino-3-(1H-indol-3-yl)propanoic acid; L-tryptophan is synthesized from chorismate via anthranilate.

Genes annotated directly (2):
- CAGL0F00253g: acts upstream of or within, IEA
- TRP1 (phosphoribosylanthranilate isomerase TRP1): acts upstream of or within, IMP PMID:8522176; IEA

Identifier: GO:0000162
Synonyms: aromatic amino acid family biosynthetic process, anthranilate pathway; L-tryptophan anabolism; L-tryptophan biosynthesis; tryptophan formation
Parent terms: is a aromatic amino acid biosynthetic process; is a indolalkylamine biosynthetic process; is a erythrose 4-phosphate/phosphoenolpyruvate family amino acid biosynthetic process
